Tetra-hydro-isoquinoline derivative 2
Homo sapiens, Probes & Drugs

Targets (4):
- ACHE (acetylcholinesterase (Yt blood group)): biochemical pActivity 4.87
- BCHE (butyrylcholinesterase): biochemical pActivity 5.42
- MAOA (monoamine oxidase A): cellular pActivity 5.31
- MAOB (monoamine oxidase B): cellular pActivity 5.16
